# positive regulation of cyclin-dependent protein serine/threonine kinase activity (GO:0045737)

Organism: Rattus norvegicus
Source: miEAA, GO Annotations indirect mature

microRNAs (8):
rno-miR-221-3p, rno-miR-26b-5p, rno-miR-29a-3p, rno-miR-222-3p, rno-miR-34a-5p, rno-miR-16-5p, rno-miR-98-5p, rno-miR-322-5p
